Organism: Homo sapiens
Source: Probes & Drugs

Targets (8):
- DRD1 (dopamine receptor D1): biochemical pActivity 6.94
- DRD2 (dopamine receptor D2): biochemical pActivity 6.94
- DRD3 (dopamine receptor D3): biochemical pActivity 6.94
- DRD4 (dopamine receptor D4): biochemical pActivity 6.94
- DRD5 (dopamine receptor D5): biochemical pActivity 6.94
- SLC6A2 (solute carrier family 6 member 2): biochemical pActivity 6.28
- SLC6A3 (solute carrier family 6 member 3): inhibitor; biochemical pActivity 7.6; cellular pActivity 7.6; drug target
- SLC6A4 (solute carrier family 6 member 4): inhibitor

Compound: dexmethylphenidate
